Gene list: PMC1937523__F3
Species: Homo sapiens
Database: Harmonizome dataset PFOCR Pathway Figure Associations 2023
Description: Comparison between the gene expression profiles and predicted substrate uptake rates (Pathway Figure Optical Character Recognition, )
Study: PMC1937523
Link: https://pfocr.wikipathways.org/figures/PMC1937523__F3.html
Set type: pathway

Genes (8):
- MAL (mal, T cell differentiation protein (MAL blood group))
- GIP (gastric inhibitory polypeptide)
- CIT (citron rho-interacting serine/threonine kinase)
- GALP (galanin like peptide)
- DLD (dihydrolipoamide dehydrogenase)
- GALT (galactose-1-phosphate uridylyltransferase)
- PTS (6-pyruvoyltetrahydropterin synthase)
- GALE (UDP-galactose-4-epimerase)
